GO term: UDP-glucuronate biosynthetic process
Species: Caenorhabditis elegans
Database: Gene Ontology annotations
Description: The chemical reactions and pathways resulting in the formation of UDP-glucuronate, a substance composed of glucuronic acid in glycosidic linkage with uridine diphosphate.
Identifier: GO:0006065
Synonyms: UDP-glucuronate anabolism; UDP-glucuronate biosynthesis; UDP-glucuronate formation; UDP-glucuronate synthesis
Parent terms: is a nucleotide-sugar biosynthetic process; is a carboxylic acid biosynthetic process; is a UDP-glucuronate metabolic process
Aspect: biological process
Evidence codes: IEA electronic annotation

Genes annotated directly (1):
- sqv-4 (UDP-glucose 6-dehydrogenase): involved in, IEA
